Axial Myopathy, Late-Onset
Homo sapiens, Rat Genome Database disease ontology annotations

A non-specific myopathic disease, restricted to para-spinal musculature.

Identifier: DOID:9004757
Parent terms: is a muscular disease
Child terms with annotated genes: dropped head syndrome (1); Camptocormia (3)
Evidence codes: IAGP association of genotype and phenotype

Genes annotated directly (1):
- RYR1 (ryanodine receptor 1): IAGP from ClinVar PMID:23329375

Further genes annotated to more specific terms (4):
MYH7, POLG, RRM2B, GDF3
